Organism: Homo sapiens
Source: TFLink, small- and large-scale evidence (part 1 of 5)

Targets (14613):
CDK16, PSMA7, TEX12, SYCE1L, SCAF1, MSH2, NDFIP2, ATG101, C12orf56, INO80C, TMED2, ZNF518A, FAM204A, NPR3, ST3GAL6, SEC61G, RYBP, NOC4L, RASSF3, HABP4, TFDP1, STX7, TBC1D10A, C2orf81, SLC7A1,
STK31, NHSL3, RTL10, SHOX, REXO5, ZSCAN22, CMC4, TOX2, ABR, EEF1AKMT4, METTL27, ITGA9, JADE1, SELENOK, JAK1, PICALM, ACAA1, NPHS1, MPP1, TELO2, RALBP1, INTS5, ZP1, ACAD10, DCTD,
ARNT, MPI, KBTBD6, IFFO1, PLA2R1, IFITM2, TIGD3, MYL4, WRAP53, CALB2, MYL6, ZNF280B, PCDHGC4, SYCP1, TMEM169, TBC1D25, CFP, H2AC20, ZNF181, CD53, SPSB2, SLC25A10, HERPUD1, CFAP61, RASL10A,
TMLHE, TRPC4AP, PLEKHM1, ENDOV, UPK3B, AKAP7, EIF1AY, SMAGP, ANKRA2, ZNF114, TPST2, TMEM115, FBLL1, ZNF292, IL11RA, PLCB2, BMP8A, SLC2A4RG, CCM2, KCNJ10, TPPP3, TBX15, ZNF37A, AURKA, DRG2,
LGR5, RADX, CST11, BMAL1, ZNF24, SLC6A17, GRID1, SLC22A31, NKX3-2, POGLUT1, LUZP1, RSRC2, ZNF432, CNP, CCPG1, BPGM, GET1, DRAM2, NEK1, YAE1, INTS1, GATAD2B, ARAP2, EFCAB7, NT5DC3,
THTPA, BAG5, RLIG1, NEURL2, LRTOMT, ERFE, CGAS, POLQ, PLD3, PTRHD1, CRYBG1, PES1, HAUS4, EMC4, DZIP1, DOCK1, ALDH3B2, ARSL, PHF19, PEG10, BKGD, RAP1GAP2, SIX4, NME7, DDX49,
PPP1R8, CHRNA7, NPM3, MCRS1, CR1, PPP2CA, CORO1C, MDGA2, CC2D1B, HLA-F, TNPO2, TENT4A, PCDH15, NEFL, EIF5, TIMP2, NMRK2, LUC7L2, HEBP2, WIPF2, SEC14L5, DAB2IP, FOXJ1, ARHGAP18, LGALS3BP,
HDAC9, CLASP2, UBTD2, FAM13A, TSLIG1, TRAK2, ANKRD34A, ZNF20, DCAKD, ITGB1BP1, TRAPPC14, PTER, IFITM5, NPY2R, UBE3D, RPL29, HS2ST1, SSU72, CSNK2A1, ACBD4, EXOSC1, ROR1, HYI, NEDD8, ANKFY1,
HSPD1, SYPL2, PKLR, HES4, TNNI3K, SCNN1D, ARL8A, PBDC1, PPP2R3C, EEF1D, TRPM2, PLSCR1, SPIN3, ATP5MC3, SPATA20, PRDM16, TMPRSS3, PTOV1, CSRP1, CORO7-PAM16, TSPAN3, ZYX, SLC44A3, ZC3H8, RNF130,
FAM50B, PLCH1, C19orf12, RNF216, REEP4, ECE2, HMCN1, SLC37A3, MAP7, ZNF529, MORF4L2, CFAP44, DLGAP1, ZNF511, GRIP1, CSF3, PAXIP1, ZMYND19, ACADVL, SNX29, ODF2L, RNF141, DOCK11, CD44, VPS54,
FCMR, EXOC3L4, HLA-DPB1, ANAPC15, FRZB, ZC3HC1, KMT5B, ANO5, GABBR1, CCNI2, WDR26, DNAJC3, SNX18, JAG2, EPHX1, B3GALNT1, SUPT3H, CST3, IL5, NPEPL1, CD40, RCOR2, DLX6, SCAMP3, EPC1,
NSMCE1, SAGE1, TATDN2, PIP4K2C, NCR3LG1, MEX3B, TAGLN, CR1L, RAC2, DUSP2, P3H4, RIMS1, FAR1, IL13, EP300, NDUFC2, FBXO24, ZNF684, HMGCL, GBX1, ABTB2, GPR180, GORAB, SLC2A6, ZNF615,
RGS7, KRT79, ZNF586, MED14, TP53I3, ZNF616, NCKAP1L, TYW3, ARHGEF17, HEXIM2, CEP19, CHST14, SPNS1, DHRS2, KLK4, MYO1D, ACSL6, MED12, TEAD4, VPS4A, C7orf25, BAIAP2, OGFOD1, PPP3CC, ECT2,
SIX2, ME2, UBR1, PRRC2B, TCEAL7, OLFML3, SPPL3, TMEM101, SOS2, CA13, ARHGEF9, SACK1F, DYNC1LI2, FGFR1, KHDRBS2, GALR2, GRM8, MCF2L2, GOLM1, FOXB1, TCF7, CAPS2, SLC35G4, ABCA7, FLYWCH2,
CS, FAM20B, RAP2B, WDR36, UQCC1, ZNF717, CHRNB1, GLB1, SGIP1, GPR155, ACAT1, MTMR10, BTBD19, RCAN1, ANKLE2, STX4, FBXL20, JOSD1, C9orf85, ZNF221, CALR, BMP4, ZKSCAN4, SLC35B2, MAT1A,
BCL9, TMEM60, QPCTL, C1GALT1, TMEM54, SCGB2B2, BEST1, COQ10B, RUSC1, MXI1, ALOXE3, ZC3H12A, CHTF18, TPBGL, RGS2, RAB42, PNMA3, ZNF367, SUCLG2, LRBA, MANF, AGFG2, NDUFC1, SLC13A3, NRBF2,
AGO3, PTBP2, EIF2S3, CPAP, RABEP2, CNNM4, METTL4, GPN3, CTCFL, KIAA1671, TPGS1, SCUBE2, ZNF384, WDR27, RPRD2, GSTO1, TOMM20L, DYNLL2, BEND3, WBP11, PAX5, TMEM245, EBNA1BP2, RFWD3, RPL24,
GRWD1, PCDHB10, MEA1, ERO1A, GFM2, KIF3C, ZNF419, PRPF38B, FADS3, REEP1, MCOLN2, KAT5, OSMR, EEFSEC, RNF13, MTFMT, NOVA1, CCNH, HELZ2, LGMN, REPS2, PCDH19, HELT, JAKMIP1, TBXAS1,
DIRAS2, DYDC1, TSPAN5, COG1, DLG5, AP3M1, URB2, ANAPC1, NUP188, NSMF, CCDC25, CAPN12, PGCKA1, BLTP1, GDF5, WDR45, LLGL2, PIGY, C5orf63, GPR157, NDUFS6, TMEM260, STXBP4, ERCC5, KIAA0825,
FBXO16, USP2, FAM227B, EFNA2, CNOT1, PARG, LRRC55, DNAJB13, DLX2, ALDH1L1, SIX3, GCK, UBXN6, ARHGAP10, DMAC2L, NHEJ1, UGDH, ELAVL3, AGK, MAB21L1, CCDC91, CERT1, ERV3-1, SHROOM2, SMIM13,
BHLHE41, APOBEC3B, RIMKLB, TDRD10, NAXE, TMEM178B, EIF2B4, TSPAN18, LAMP3, CELSR3, PLAG1, RPN1, SOWAHC, ADAMTSL5, SLC8A2, IL1R1, EHD3, TUSC2, FKBP2, OSBPL8, ANKRD29, PRR20D, GPX5, ACYP1, SOX3,
ZNF627, HNRNPUL1, PCDHGA11, GART, C2CD2L, PLCXD1, SPMIP5, LRRTM1, BCORL1, RCE1, AMMECR1, JUND, SLFN5, MAIP1, TKTL2, LMNA, EPB41L5, OSBPL1A, AKR1B15, TBC1D8, TANC1, CLN3, FZD5, IL7, CT55,
SLC43A2, PIGH, UTP25, ZFHX4, SLC9D1, TBR1, TMCC3, HSPA5, XKR6, FYN, TIMM17A, FANCA, EMC1, COL4A3, SLC35F3, RAB4A, LIPG, RIT1, TSHR, TTC21B, TRGV8, TBC1D4, VWA2, NDUFA13, C16orf86,
FDX2, ENTPD6, KANSL3, RAB11FIP4, RPL18A, SEMA6C, AVEN, EED, UFD1, EIF4B, MICOS10, MPO, HOXA5, YPEL1, NUP210, DEF8, CRAT, PRR5, NTF4, IL6R, FOXN2, MAMDC2, SACK1C, MAN2A1, LINGO1,
GOLGA7, MYO3A, FABP3, POLR2C, ZCCHC12, MYLIP, GLB1L, PPIE, CPLX2, PHRF1, SLC19A1, FGF8, PHOSPHO2, ZNF697, NPAS2, LY6H, SFXN1, CNOT11, C17orf58, ICAM5, PRELID3A, MLLT10, SNRNP40, GOLT1A, UBLCP1,
NME1, CMSS1, NLRP12, EPHA8, VASH2, COQ2, ZNF320, GALNT3, PRICKLE3, DENND3, ZC3HAV1L, SLC26A10P, WWP1, ZNF517, CLTC, TROAP, SHQ1, CBX6, ZBTB43, INPP5K, SLC22A11, SHH, CYBA, RFLNA, PTMS,
HHLA1, PIERCE2, MATK, AIP, PABPN1, TMPRSS12, DHRS4L2, ARHGAP42, B3GLCT, TMEM102, HLCS, DDX3X, SLMAP, MDH2, IPO7, IRF1, PSD, MTCH2, LRRCC1, ADRA2B, MRTFA, PRKAG1, MRPS34, FGF21, CCDC78,
STX1A, STK4, SEC63, AQP11, ZNF513, FGF6, CPNE5, DDIAS, RCHY1, S100Z, RRP9, AFAP1L1, TNFRSF11A, PAAT, BRD3OS, CASZ1, GDF9, NAT9, SYCP2L, JMJD4, SPRTN, SNX5, TBXA2R, TCF3, SQSTM1,
FAM81A, MNMIP1, PGRMC2, RASSF5, ILDR2, PRDM15, TOR3A, KLHL30, NIT2, TTC7A, DBT, EXPH5, RNF215, MRPL28, COPG2, TENT5B, ATAD3A, NUP85, KLHDC1, BPTF, LYSMD4, COL12A1, PKP2, CXCL10, IDH3A,
ENKD1, NRM, BLZF1, EFCAB6, SEZ6, PAN3, CD300LG, CRY1, ZNF711, STARD8, PSMF1, SLC17A7, ZNRF1, GHDC, RAD50, AKAP1, GSKIP, ANKFN1, FAM131A, SNAI2, RPS6KA2, TOP1MT, NECTIN1, LRCH3, B3GNT2,
NUP153, LCMT2, SLC6A8, CHIC1, ANKRD13D, LIG4, OGA, CRYBA2, AHCY, ERP29, SYNJ2, MLH3, DTX2, PPFIA3, PURA, GTF2F2, BOD1, AMN1, TEN1, JPH2, OXR1, SAAL1, TBC1D2B, RNF44, PPP1R3B,
KLF14, FAM162A, SLC2A14, DENND2C, HDAC6, DYNC2LI1, KISS1R, EXD2, SH3BP1, SAMD12, MTHFD2, OLFM1, STARD6, POLRMT, SEPHS2, TMTC4, CEP41, MTRES1, RPS7, MORC3, GNAZ, INTS10, PGBD2, RFC4, PHF10,
MCM4, DEF6, FRMPD4, PARN, SAT1, ICMT, IBTK, PSORS1C2, PFKP, NDUFB11, SHISAL2A, MCUB, GTPBP4, DCAF16, SENP2, FAM219B, GBX2, TRIM65, RETREG1, KSR1, ODC1, GLRX5, CMTM3, ZNF596, PTH2R,
RNASEK-C17orf49, FBXO45, PSMG1, PRC1, NECAP1, ZNF25, BCL7A, SETD5, METTL6, SLC12A4, TEKTL1, ARID1B, PRPSAP1, ABRAXAS2, PPP2R1B, PHF21B, EP400, HYOU1, MCRIP1, DCDC2C, MSRB1, HPN, FYB2, UBE2R2, RGS16,
C14orf119, TAF1B, CCNA1, SYT7, GPC3, MEF2A, PARP2, LYSMD2, PRDM11, ABCF1, GLRA3, NME4, FRMD4A, RHOD, GDF15, CDCA7L, UGGT2, TCEAL9, DMRT2, TOMM20, CDK3, SRP68, GCNA, EVL, SP9,
CCND2, RFC5, CLDN18, TUBGCP5, SPG21, UPP2, KBTBD2, C14orf93, B4GALNT2, KCNQ2, ZNF738, FOXJ2, VPS16, LMCD1, IRF4, EYA2, HIF1AN, NDUFAF6, MCCC2, CEP295NL, HSPA13, STAM2, M1AP, TRIM28, BIRC7,
E2F3, GON4L, INHBA, FOXB2, TBC1D17, UHRF1, ARID4B, ATF2, DDRGK1, RIN2, BACE1, H2BW2, MAFA, CDKL5, FZD4, ABCC8, MXD1, PHYHIPL, RAB40C, BAG3, RRAGB, LIMK2, C6orf62, ANKRD18B, GPR17,
UBFD1, ANO10, IBA57, NEFM, JRKL, ELMOD2, SCN5A, ACKR2, PPP1R16B, F2RL1, MACF1, ZCWPW1, NR1H3, RC3H1, MAPK1, NADK, METTL22, ZNF607, H2AZ2, METTL23, TMEM9B, IER5L, RIF1, OSCAR, USP7,
KARS1, NAP1L6P, MAP2K2, ZBTB22, UBXN4, MAST1, YBEY, SWAP70, ACOT9, ATP7B, EVA1C, SLC38A4, MKLN1, NKX1-1, CAPRIN2, NAPSA, LZTS3, TP53BP1, BAZ2A, C5orf58, SLC66A1LP, SAP30BP, TVP23B, CA2, APPL2,
ALX1, NDC1, COX17, IFT38, TOR1B, NSG2, LRRIQ3, LAMA4, CNPY2, NKAIN4, LENG1, PRR12, RPS13, MITD1, SNRNP48, KCNAB1, GATA5, PNMA2, INSC, CACNG5, IGSF3, MAP3K21, SLC39A4, TSPO, FAAP24,
SLC16A2, ADAM33, LENG8, TMEM132C, AIRIM, PECAM1, DRAP1, SHBG, NAGA, AEN, BOP1, DENND6B, SPTLC3, COL11A1, WIPF1, CTNNA2, ORMDL1, CNFN, GAN, NYAP1, CDH24, MED10, SLC25A12, MAGIX, SCNM1,
ANKZF1, ZSCAN10, TNRC6A, FLCN, S1PR2, ECM1, ZSCAN26, ZNF775, ZC3H11D, LETM1, PRCP, GTF2H2C, TUBB6, AMFR, PRCC, MKRN2, SELENOW, PDE8A, SLAIN1, ASPA, EMILIN2, PTRH2, HSPA2, PACRGL, SRGN,
POLR1E, CCDC180, CPPED1, NSDHL, FBXL8, ZNF441, SOX10, TMEM250, MYLK, SIK2, NIPSNAP1, SOAT1, RBM43, AP4B1, KCNA1, MPZL1, PCGF1, TTI1, ACBD6, POMGNT1, SEC11A, HINFP, STRAP, RASAL1, SCYL3,
CCER2, MASTL, KLHDC4, RNF26, SPIN1, UBE2G1, TIMP1, INO80B-WBP1, MEGF6, RIC8B, OTUD1, MINDY2, FNIP1, CRACD, TFB1M, SRP19, MRTO4, RABGAP1, SLC30A3, PQBP1, ZNF215, UBIAD1, GLOD4, MRPL49, FAM50A,
CHD4, TPK1, STIP1, HTR3E, SBSPON, LRPPRC, IL20RA, ERI3, DCUN1D2, SUPT6H, UNKL, FXN, TMEM208, GPX7, FNDC10, RPA3, LYRM7, ZNF189, NSUN7, LEF1, SLC60A1, MRGBP, TMEM186, STX12, CHMP1A,
ZBTB16, METTL8, CACNG8, MMAB, PTPRO, CNGA1, UIMC1, ZW10, HFE, CSRNP2, FRMD5, MAML1, HSD17B12, PGBD4, BCOR, THNSL2, ZSWIM5, ZNF841, NCCRP1, SLIT1, AKAP19, C3orf86P, FLNA, TMEM120A, HACE1,
DRC2, FGF13, ARRDC3, DLG3, TIMM23, HOXA7, GRIK5, YIPF4, XAB2, STIM2, NDUFS7, TCF12, GSK3B, DCP1B, TMEM150A, YBX1, AK6, INHBE, NBPF26, KCNB2, ZNF28, HSP90AA1, PMS1, COL27A1, CKM,
ZNF790, E2F5, CANT1, ADAM19, MRPL19, RSPRY1, PYGB, CCL5, PRPF40A, IGLV3-21, CYBC1, MRPL24, KIAA2013, ZNF76, PXMP4, LRRC8E, CENPX, RP2, NCAM2, SH2D1A, UNK, PHF24, TSPAN31, SLC33A2, IGLV3-10,
VAV3, ZBBX, DSCAML1, ALG8, RANBP3, LLPH, NKAIN3, RAB22A, SIRAL2, COX5B, PIWIL2, MGME1, NME9, RNF144A, UBQLN1, SACK1H, FGF19, DHCR24, DAPK3, SGK1, LYPLA1, KANSL1, RAP2A, PCDHB3, LANCL3,
FHOD3, THSD4, INKA1, PTPN18, HLA-B, ATXN2L, ARHGAP32, RRAGD, KCNH6, CCNT1, VPS52, TPM3, POU3F2, ZNF503, PHYHIP, RASGRF2, SLC33A1, FAM167A, TMEM229B, SLC43A1, DRC8, STK17B, HOXB9, MACIR, KRT72,
PDE6A, COX10, ARHGEF28, PTHLH, ETFBKMT, PARL, ETS1, ATG16L2, BEGAIN, CCNB3, C1R, EIF1B, KLHL23, LPCAT4, TRMO, MED1, MYO1C, CAGE1, CCN4, TMEM145, ATPAF2, SCCPDH, NR1I2, MADCAM1, TNNI2,
SLC49A3, UAP1, CPSF6, SHOC2, HSPA1A, APAF1, TMEM105, TRIM8, SBK3, CENPP, RNASE7, OPRD1, CD163L1, SH3GL2, ILRUN, POLR2H, RGS14, POU2AF3, PCGF6, SMPD4, MPST, TBL1XR1, TM6SF1, OMA1, POLR3E,
NAA10, IL1RAPL2, CYCS, PDZD4, TSR1, ARMCX1, PARPBP, TAMALIN, PPP1R16A, RHOF, CREM, DGAT1, B9D1, NDUFAF4, UXT, ZNF672, UBXN2A, PLK2, SAMD13, SAMD5, NCKAP1, ACYP2, GSX1, ATP5F1D, TNFRSF21,
DRD1, TTC22, C22orf46P, FAM8A1, CORO1A, ZFP91-CNTF, RAD52, DNAAF11, ILK, SH2D4A, CORO6, TALDO1, RNF8, ITGA2B, OGT, COX7A2L, HECA, RBBP9, HTATIP2, ZNF844, ARC, EIF1, ALDH2, MAPK11, PRODH2,
IGF2, FDFT1, SAR1B, C12orf60, SHROOM3, FOXO3, NLRP4, CACNA1E, DNTTIP2, TRBV29-1, ZNF639, SOX1, KATNAL2, METTL3, CHST1, KCNH2, PDZD8, NPHP1, UNC5C, NACC1, LOC441493, CDC34, ASXL1, PKN1, CERS1,
RECQL, AAR2, IFT70A, ZNF280C, RBBP7, MN1, TNFRSF10A, ZNF207, MREG, FCSK, PDS5B, LY75, SPATA17, SRGAP1, CASP9, GSTM1, ZFAND3, PCSK6, URGCP, MYLK2, RPL13, PBX2, DZIP3, CDCA8, BMP2,
NBEA, SRPK2, RPL27A, ALDH3A2, DMAP1, PTBP3, SLC7A8, TECPR2, PLP2, SYNE2, CERS6, NPAS1, USP36, RPS9, DDX23, SLC26A8, WDR19, FMNL1, BCKDHB, MSL1, MRPL32, LRRC4, LANCL2, ANKRD11, RTN4RL2,
CHST8, BHMT2, CYB5R5, FBXO22, GAGE10, CDK13, MON2, TRAPPC8, MTNAP1, SPACA3, UBL7, CLPS, TMEM229A, PDK3, HAPLN2, COL1A2, KCNMB3, JTB, ELL3, TRAM2, ZEB2, TMEM9, CTF1, LSM8, MUC1,
CYP2R1, TNFRSF12A, SDK2, DENND4C, CIC, YTHDC2, CWC22, SLC16A7, SLC39A11, TJP3, TMEM45A, PFDN1, PSMG3, KLF4, LCLAT1, TSPAN9, TRIP10, TTC14, CDK2AP2, GRAMD1B, ADCK2, IRF8, UTP23, UBE2J2, CTSF,
NFIL3, PPEF1, TPGS2, KLHL2, PPIB, AKT1, PRDX1, TRHDE, RNGTT, SAXO4, ZNF256, PDX1, MRI1, SLFN12L, DAP3, CDK8, ITFG1, GLUD1, SH2B3, KANSL1L, BMP2K, ZNF611, PHLDB2, HYCC1, SSPOP,
TIA1, RNF146, CMTR1, TMF1, GRK3, AKR1C4, ADRA1A, ANKRD45, KLC1, TRAPPC6A, TAP2, SLC25A21, NXT2, FLT1, FFAR1, PPIL4, ASTN2, CCRL2, PTK6, TSGA10, VEPH1, ARMC2, GPATCH11, NAA35, MACO1,
DIS3, CCS, SRBD1, ITPR1, CCDC69, SORCS1, TPRG1L, PNMA1, SNAI3, HIGD2B, EFNA3, PTGDR, GPHRA, THEM6, HSD11B1L, MYO18A, EIF4E, TMEM79, IPMK, KIAA1217, NBR1, SURF4, DKK3, PTPN3, RPL6,
DIXDC1, MAFB, SKA2, H2AZ1, NDUFV2, NHSL1, SYDE1, NFIC, MAN1A2, SCAPER, SIX5, MEMO1, BRF2, RAD51C, GTF2H1, RFX1, TBL1Y, CCDC127, SNAI1, MGAT1, CEP104, ARPC3, FXYD2, SCAND1, USP24,
UBXN11, MTAP, SYNCRIP, DNAJB12, PAX7, PRKAR1B, EIF4E1B, ADAMTS19, SALL2, PPM1J, NUDT18, ME1, SYT10, ARL4D, ZNG1B, AHR, TASP1, GNE, NEURL1B, CBARP, TMEM59, ZFYVE19, LPAR1, LRRC14, TMX2,
MYO19, BAZ2B, DIABLO, TBC1D24, ATP13A3, PYY, STK40, ANKRD28, TRIP6, CACNB3, GBA1, LGALS12, NBPF3, PPP1R1C, ATG12, NDST3, MARK1, DLX5, DNAH11, AMDHD1, GRM7, LCAT, POLR1F, KCNH8, AANAT,
ZWINT, SUV39H2, KCTD15, PTCH2, PPIL6, CNTN2, TYW1B, ADCY9, SLC46A1, IGKC, UPK3BL1, MBLAC1, SDC1, PIERCE1, MAP3K7, PPM1K, INSYN2A, LDHAL6A, ZCCHC9, MED25, RPS12, LBHD2, MALT1, C1orf226, RPS20,
MIA3, TWIST2, LRP6, DEMA1, OR2AT4, HOXC10, PSMB3, GREB1L, SCAP, TRMT1L, ZNF407, DEFB123, NR4A1, CCDC32, CLK1, ZNF281, SESTD1, TRIM44, NICOL1, PEX13, MMP15, GPC4, GFM1, MAP3K3, ALKBH7,
WNT3, MAGEB1, CCM2L, MCTP2, ZNF358, METTL16, NHS, SYNJ1, PRNP, HSPA8, L3HYPDH, ERGIC3, YARS1, ACD, SH3YL1, ZNF599, GDI1, FBXO21, MOCOS, REV3L, CWF19L1, MMRN2, FUS, EFNA1, ZSWIM8,
NUP205, SDR42E1, NFKB1, BHLHE40, DVL2, DDAH1, ARID3B, TBC1D12, RBFA, TXN2, HIP1R, AFG1L, RABL2A, PIGB, POLR2A, CREBZF, ZNF646, YWHAQ, LRRC3B, VMP1, PSMB4, SNUPN, SOD2, INTS9, PKIG,
GGA2, TSFM, WRAP73, CARMIL3, DHFR, VPS37C, IRAK1BP1, SMIM5, TMEM87A, CHMP4A, LRRFIP1, GALNS, FUZ, GLRX, PROSER3, FAM171A2, P2RX1, CRY2, ZDHHC23, GPR35, TNNC2, DESI2, TCIRG1, EIF1AD, ABCC10,
PPP6C, MYRF, MYO6, KLF1, TRUB2, TMEM123, DDX51, ARPC5L, CHM, UFL1, KRABD1, UTS2B, SLC2A12, PIM2, CDH1, WDR83, PPT1, TRIM6-TRIM34, ANKRD13B, KRT10-AS1, SLC30A2, WNT5B, TNFAIP1, MALL, CLGN,
C9, NUP62CL, ELL2, ZNF32, GABARAPL1, ZNF713, ARHGAP26, BRICD5, KLRG2, MTERF4, SH3BP4, SPCS2, RENBP, SLC27A4, PON2, APMAP, PARD6A, RPAP1, VASH1, ELP3, H3-3A, ADGRE5, WASHC3, INPP4A, SLC35F6,
RXFP4, MAP3K6, TSPYL4, AURKAIP1, PPARGC1B, ANO6, CD5, GMEB2, SPAG6, SYTL2, CD82, NFATC1, ZNF326, MLXIP, TBC1D2, DFFB, DNAJA1, NDUFAB1, PEX11B, ZNF346, GMEB1, NDEL1, ACSS3, GPR50, FAM3C,
ZNF559, TNS4, ADAM8, CDV3, ZMIZ2, CDKN2C, RAD18, COL6A2, SEC62, ST6GALNAC2, ZNF182, OLFM3, FRMD6, GSDME, PTH1R, GDF10, STEAP3, NUDT19, NF1, BIVM, KCNK12, BCL11A, LRRC57, GADD45G, BRAT1,
HTRA3, UBE2L5, GATA3, RAET1G, ERGIC2, CRAMP1, TMEM175, ABCF2, RCBTB2, SLC12A6, MSANTD3, FAM162B, SHOC1, FASTKD3, SOX21, EMC9, KLHL11, NFE2L3, PRKD3, ANP32A, C1QTNF2, CKAP2, NECAB3, PARP14, GNGT1,
CTDP1, RNF183, FGF9, SMIM19, PRELID1, CDNF, HBEGF, DIS3L, LMBRD1, COX16, KCNE2, MAP2K3, RASL12, RASGEF1B, SAP18, PPARA, TSSK6, PMS2, BAG1, MED13, PCK1, TSC22D1, WHRN, TICRR, ALDH1A2,
MST1R, CCDC18, TAS2R14, SOHLH1, MYDGF, TM4SF19, ODAD4, ZNF534, SLC10A3, UPK3A, RSBN1, SLCO2B1, ZNF106, GTF2A2, SMIM32, ACAN, CIAPIN1, LOX, PAQR5, NPPC, PRLR, STARD4, PEDS1-UBE2V1, LIN52, FBXL2,
MPP2, ENDOD1, CYP26A1, CDKL3, SOCS7, TPRKB, KHDRBS1, KIFC2, ING5, CCDC191, CFAP43, TESC, PABIR3, SPRY1, PXT1, PAFAH2, ANGPTL4, CGB1, RAB3IL1, ADGRL3, FYTTD1, MGAT3, ADAMTS4, CDON, NSMCE4A,
TRBJ2-6, GSDMA, SLC25A36, PITX1, RAB11FIP3, EZH2, GUF1, MLLT1, PODN, CPSF2, CDK2AP1, RGS17, TRIQK, DGKA, SLC25A46, INTU, PPIP5K2, UCHL3, EEA1, MAEL, CAPNS1, RAX, MTFR2, TMUB2, NSA2,
ALDOA, LMTK2, TEX30, ZNF837, ADAMTS2, CRYGN, CLDN1, FOXK1, ZNF654, CMTM2, GLMN, PPP2R5D, KIF5C, UVSSA, ALKBH3, SLC25A13, ADAM12, KGD4, NOL3, EEF1E1-BLOC1S5, KAT2B, SLTM, DGKH, KIF4A, TXNDC15,
GLIS3, DPP4, DMRT1, KDM4A, EVA1A, WDR89, WDR93, CFL1, NES, LSM7, CTPS1, YDJC, HORMAD2, ACY1, AXIN2, PLEKHD1, ATP6V0D1, NDUFAF1, MXRA8, FKTN, ATP13A1, TMCC2, ZNF581, GTPBP2, TRIM14,
ADGRV1, AIDA, PRDX2, TJP2, DHX37, HOXD10, ZNF766, MEIS3, ZNF75A, RNFT1, RRAGA, ZNF391, C5orf34, ORC2, SLF1, ECT2L, RILP, ABCD2, ANP32E, MYOCD, GNAI3, WDR81, GNA11, SLC45A4, BDH1,
SLC25A30, PRSS41, CNRIP1, WTAP, NAALADL1, COXFA4, SCN4A, IGDCC3, KIAA0319L, ATP6V1G2, PRR16, CAAP1, ANKRD60, SSR2, SP2, INTS2, AGPAT2, GIPR, ATP5PB, FLT4, IQGAP2, FEM1B, BARD1, PNMA6F, TMEM163,
SMARCD2, HIVEP1, SNX7, ZNF444, RRP7A, PUM3, TMEM53, ELK4, BMP8B, PSCA, CSGALNACT1, MESP2, MTMR7, LARGE1, CHMP4B, RBPMS2, KIAA1191, ARPC1B, RNF121, C1orf21, HPDL, TTC4, CBY1, PGM3, PSAT1,
LINC02961, ZNF839, GPC6, GCC2, FAM184A, BIRC3, HTR1B, IGLV1-40, SLC35F5, LMO7, FKBP5, SH3BP2, RTP5, JAM2, SLC17A5, REPS1, WDR17, PFKL, H2AC12, USP12, AARSD1, SVIP, LAPTM5, KLF15, CENPQ,
CDC45, OTUB1, MTHFD1, ZC2HC1C, ABCB9, RAB21, NCLN, LGR4, RCSD1, TRMT6, LAMA3, INTS6L, ABCA5, TRMT61A, DNPH1, DPP8, C2orf42, RAPSN, ZNF248, INCENP, DCTN4, SUSD1, HS6ST1, NGLY1, DNM2,
PFDN5, H4C1, WDR41, XPC, FBXO42, ZNF66, MEGF10, TEX22, RAMAC, PPP5D1P, SKI, PDP2, C2orf68, ARHGAP36, FAM117A, HYLS1, NOP10, HSPA9, ZNF511-PRAP1, CAPN3, FOXO6, C11orf68, CMIP, NOG, RCAN3,
PSMD1, OTUD6A, PXDNL, MPHOSPH6, ATMIN, SNRNP25, TMEM183A, ARID2, ZDHHC2, RER1, NOL6, DDIT3, MTLN, AMER1, TBX10, RRAD, CWH43, TAF7L, EFNB3, ADAP2, GOLGA6A, PIGC, MRPS14, GLI1, NSUN4,
ZNF703, FBXO36, ESF1, WWP2, RIBC1, KCNQ1, HDAC7, KCTD21, HJV, TMEM217, EMSY, SAXO1, MARS1, NID2, CFAP20, NBN, PLAAT3, TNK1, TCEAL8, NKX3-1, TGFB1, CTSH, LTA4H, GFOD2, NEMP1,
BBS2, RNPEPL1, RPS6KA1, F11R, POU6F1, BLOC1S2, DDX18, GYG2, PSMA2, GABRG3, TBX4, PTRH1, NIPSNAP3A, GLB1L2, USP1, GFRA1, ZNF10, CCDC124, SLC27A3, YJU2, GPN2, SPTSSB, ZNF773, DTWD1, CCL25,
PINLYP, CFTR, NUCB1, KAT14, GFRA3, PFKFB4, UBB, AGL, RBM5, ZFP36, NECTIN4, LOC730098, ENPP5, INO80, UBR5, RIPOR1, MTIF3, ISL1, PHAF1, COQ3, ENO2, RPF2, RBMXL1, GPR150, KCNF1,
WDR53, C1orf94, ALYREF, DRC3, CABIN1, KPTN, HOATZ, FBXO28, ABCB11, PLEKHM3, MAST4, WASF3, STRA6, HERPUD2, CCDC88A, GIMAP5, PACS2, WDR54, RAB5B, SPATA6, SDHAF3, PDSS2, TAX1BP1, ATP8B4, TRIM13,
PPM1E, ALG12, PKDCC, SYTL1, MFSD6, WNT3A, LHB, LRRC36, BCL6B, RFX5, KPNA5, COX6B1, KRTAP10-6, POLI, ACSF3, RND3, NKX2-6, GSTA4, NOTO, ABHD12, TRPM4, MASP2, NEURL1, PFKFB3, CACFD1,
NOXO1, LRP10, MAPK13, COL15A1, SGTB, ZNF528, PNPT1, ARAF, PNP, MARCHF8, CTTNBP2, TMEM191B, CADPS2, NMT1, NIM1K, THAP7, ATP1A3, SFT2D2, GASK1A, NUP107, LLGL1, WDR72, PTPN14, USP13, SLC25A4,
MMP24OS, NAP1L5, ZNF554, TTC39C, PDK2, FECH, GEMIN2, CCDC178, MEIKIN, COL19A1, MAGEF1, RGP1, CBL, RBM12, ULBP2, DLL1, PCCB, SLC2A10, RPS6KA4, DCUN1D5, ADGRL2, SMCR8, SERTAD3, HYAL3, ODF4,
NOL4, SDCCAG8, NRG3, UCK2, PPP2R5C, DOCK9, HOXB6, LAGE3, NFRKB, NUP43, RASAL2, SP8, ZRANB2, CCDC185, SNX33, SMKR1, PDE4C, B3GNT5, ITPRIPL1, NPW, TRAF4, CYREN, TXNL4A, SAC3D1, SULF2,
STK16, IGBP1, BTG1, CIB1, PDGFC, KHSRP, LRRC40, ARID4A, TRIM3, SZRD1, TRMT10A, EPHX2, NECTIN3, PARP12, BLOC1S1, ST8SIA6, NAA30, LOXL1, IMPG1, LPCAT3, DDX39B, ZNF345, PDE8B, LMTK3, PLTP,
PIK3R3, CEBPG, FAM241B, KRCC1, MORF4L1, ASB16, SRD5A1, RESF1, SLC35B4, VPS50, ASCL2, RAB18, CNIH1, TLCD4, DLGAP5, MMS19, TAF13, VSIG10L, TBC1D23, CPLANE1, DPM1, TAB3, SUPT7L, SLC38A5, MAB21L2,
CELF5, SERF2, PRSS50, CFAP210, SLC60A2, DCAF8, NDST1, DRC5, NKX2-8, COTL1, ZNF425, CCP110, CYP1B1, SUMF2, CTDSPL, GEMIN7, TAF10, DUSP19, FBH1, EMG1, NIFK, GBA2, ACTMAP, FXYD5, TIMCC,
ZNF827, WAPL, KCTD2, UNC5A, CA14, SCML1, CDT1, NCOA6, EIF4A3, TTLL13, TLE3, ZNF566, PROS1, IFNL3, EGR1, SNX3, IFT140, SLC9A3, R3HDM2, NUP62, TMEM35B, SLC25A26, CYP1A1, CFLAR, PRR7,
EPB42, SBK2, C9orf40, IGLV1-47, TSC22D3, RAB33A, GIPC3, CEBPB, CNNM2, GTF2I, NFYB, CIMAP2, APOBEC3D, PTCHD4, HECW1, NOSIP, THOC6, ENHO, RPS23, KIAA1549, KRTAP2-4, HECTD3, NR1D1, ARPC1A, ZNF707,
FAM86C1P, PEDS1, SLC18B1, KANK3, DIP2C, XXYLT1, TCEANC, C3orf38, HDLBP, SLC26A4, CCDC183, AKR1A1, FAM234B, FXR1, ADAMTSL3, REEP6, IDE, FSAF1, VAMP8, SLC7A11, IGLV1-51, FTSJ1, SOX5, SLC25A28, KDM2B,
HPS4, ZBTB42, CCDC97, FOXH1, NXPH2, LTBP1, EEF1B2, ATAD5, SLC7A6OS, MESD, SMIM12, DMC1, LURAP1L, SRSF10, CDK5RAP3, JAK2, PDE10A, ETNK2, IMPDH2, CARS1, SPRYD4, PRR5-ARHGAP8, COMP, PTPRH, QRFPR,
C1orf50, EIF2B5, MFRP, APOC1, ELAVL2, SPACA1, PIM1, RFX7, DGCR8, STK10, NOTCH1, G3BP2, NDUFS5, RAB26, CCL17, LARGE2, IGFBP2, GDF7, SMIM10L1, SFMBT2, CORO2A, VPS4B, DHODH, NOM1, GREM1,
UBA1, CDC7, AKT1S1, SNCG, CCDC28B, MGRN1, SULT1A1, FZD8, SYNGR4, ASL, WT1, ZNF341, COL7A1, DACT1, CHRDL1, LAMP5, THAP8, HNRNPH2, PRKCSH, PRAF2, JAG1, SEC31A, ZDHHC6, ZNF496, RAB11FIP1,
ATP5MJ, KIF27, MSLNL, ZFP36L2, CNTNAP1, IFT74, EXOC2, CXCL5, PLOD3, MAP3K1, PUM2, DUSP18, CNIH2, RSU1, CELF1, SNCB, ZNF121, PRKAA2, TEX10, SUPT5H, SLC66A1, CKAP4, NT5DC1, ZNF784, RPS24,
MXRA5, ARPIN, TBC1D15, TEX13B, CREBBP, SLC41A2, LRRC47, TRIAP1, PPM1G, ATP2B1, RSAD1, PTDSS2, CLEC1A, ALLC, MAPK8IP3, SORCS2, ZNF44, LAMTOR2, SULT1A2, PIP4K2A, ZFPM1, TUBGCP6, MANBA, CSNK1G2, NDUFA2,
KIAA1586, NKRF, KRT18, FBXW5, FAM110A, ARFGAP2, NAV1, LONP2, OTULIN, BRINP2, CYB561A3, CNDP2, CENPA, GAS2L1, RAD54B, MOCS3, STEAP1B, PIMREG, TBC1D9B, NUP88, ID1, MZT1, FJX1, FSD1, STPG1,
SLX9, FDPS, POP4, METRNL, CD3G, C1orf56, GRIN2A, NDOR1, NAT16, NOD1, CCT7, EIF2B1, GTF2F1, C19orf47, A2ML1, PRSS45P, MED13L, TRIR, PRDX6, ESPL1, HS1BP3, ZKSCAN7, PPCS, ZAR1, ODR4,
TNFSF10, ZNF250, SGSM2, SNX30, CENPN, INTS13, ZNF491, NAPB, NACC2, GABRA5, VBP1, ADARB2, CPVL, YJU2B, TNFSF13, ZBTB33, NTNG1, ZSCAN5C, MSH6, PLEKHB2, MIPEP, CCNY, ECHDC2, SH3GL1, PRIM2,
DYRK2, KLC3, MFSD2A, HMGXB3, DXO, ATP6V1C1, CIRSR, RNF135, WASHC2C, NOX5, ZNF799, CERS4, MAPDA, SPEG, ARNT2, TIMM29, PIGW, LACTB2, PDHA1, SGK3, ETV2, GEMIN8, ZIC5, POLR2B, DNM3,
GID4, RPLP0, PPP1R3D, DNAJC30, TMEM131, RPS6KB2, ABHD14A-ACY1, TMEM243, SFR1, CDR2, SRD5A3, BICRAL, MTG1, WNT10A, XRCC2, FRMD8, PARVB, GRHL2, PLK3, RGS6, MFNG, LY6L, ZNF283, PTP4A3, E2F7,
TGS1, TNFSF13B, PRORP, CPLX1, LMBR1L, HACL2, IDH3B, SEC16A, EMP3, GLT8D2, IL4, NDUFB6, NANP, S1PR1, TWF1, REPIN1, MAGEA12, RUFY4, TMA16, HOMER2, AZU1, IFT46, WAC, CARNS1, UQCR11,
BTC, PXDN, ZFP1, DEPDC4, ABHD2, FAM78B, TSLIG3A, PRKCA, USP40, ACTR3C, XPNPEP3, BLOC1S6, CKS2, PBX3, PKD2, CKMT2, PCSK2, SLC35A4, EDEM1, ZNF761, SHISA4, CHST12, TULP3, USP44, TCAIM,
ADGB, ARSA, FAM53A, RACGAP1, ASAP1, ESPNL, CD55, SCN8A, NDUFS3, MRPS5, PPP4R2, STON1, EVC2, ELAVL4, CWC25, BRF1, BBIP1, MYO9A, PMAIP1, OGDHL, C1QL2, ARFGAP3, ALDH7A1, GDF11, ARL6IP4,
NUDT16L1, GTF2E2, IFT54, UQCR10, OXTR, WSCD1, ZNF497, PCBP4, MED31, SLC38A1, SAMD14, ZFYVE1, VASP, ENPP2, GADD45A, FAS, BSPRY, RASGRP4, GUCY1B1, FTL, YPEL4, EXOC3, HDAC1, FAM78A, FAM161A,
GFPT1, GPANK1, C1orf35, PKP3, AUP1, RFFL, BLOC1S5-TXNDC5, PSMB5, ADSL, TCTN1, C19orf67, VAPA, RELT, ZNF470, CBR1, ZFP41, ZNF800, CARD19, DSN1, TERB1, SEC22B, CSGALNACT2, ZFAND4, EBF3, RPS18

Transcription factor: E2F6 (E2F transcription factor 6)
